Organism: Homo sapiens
Source: Gene Ontology annotations
Aspect: biological process
Evidence codes: IBA biological aspect of ancestor; IDA direct assay; IEA electronic annotation; ISS sequence or structural similarity; NAS non-traceable author statement

Genes annotated directly (11):
- DOC2A (double C2 domain alpha): involved in, IBA
- DOC2B (double C2 domain beta): involved in, ISS; IBA
- KCNB1 (potassium voltage-gated channel subfamily B member 1): involved in, ISS; IEA
- RPH3A (rabphilin 3A): involved in, IBA
- RPH3AL (rabphilin 3A like (without C2 domains)): involved in, IBA
- SCAMP5 (secretory carrier membrane protein 5): involved in, IDA PMID:19234194
- STX1A (syntaxin 1A): involved in, ISS; IEA
- SYT1 (synaptotagmin 1): involved in, IEA
- SYT10 (synaptotagmin 10): involved in, ISS; IEA
- SYT4 (synaptotagmin 4): involved in, NAS PMID:21153436
- SYT7 (synaptotagmin 7): involved in, IEA

Further genes annotated to more specific terms (4):
CACNA1B, ZP3, PPP3CA, HYAL3

GO term: positive regulation of calcium ion-dependent exocytosis
Any process that activates or increases the frequency, rate or extent of calcium ion-dependent exocytosis.
Identifier: GO:0045956
Synonyms: up regulation of calcium ion-dependent exocytosis; up-regulation of calcium ion-dependent exocytosis; upregulation of calcium ion-dependent exocytosis
Parent terms: is a regulation of calcium ion-dependent exocytosis; is a positive regulation of regulated secretory pathway
Regulates: positively regulates calcium-ion regulated exocytosis
Child terms with annotated genes: positive regulation of calcium ion-dependent exocytosis of neurotransmitter (3); positive regulation of dense core granule exocytosis (1); positive regulation of acrosomal vesicle exocytosis (2)
